# protein/peptide distribution: normal

Organism: Saccharomyces cerevisiae S288C
Source: Saccharomyces Genome Database phenotype annotations

The location(s) where the specified protein is found within the cell.

Genes whose perturbation gives this phenotype (5):
- MDH2 (malate dehydrogenase MDH2): null, classical genetics PMID:19118449
- SEC21 (coatomer subunit gamma): conditional, classical genetics, non-permissive (37°C), Bet1p mislocalized to the vacuole at non-permissive temperature PMID:31883188; conditional, classical genetics, non-permissive (37°C), Sed5p remained in ER at non-permissive temperature PMID:31883188
- AFG1 (Afg1p): null, classical genetics PMID:19118449
- SEC27 (coatomer subunit beta'): conditional, classical genetics, non-permissive (37°C), Sed5p remained in ER at non-permissive temperature PMID:31883188
- LAS17 (actin-binding protein LAS17): null, classical genetics, full length Vrp1p localizes efficiently to cortical patches and still partially co-localizes with de PMID:11742975
